Organism: Homo sapiens
Source: Enrichr library ARCHS4 TFs Coexp
Set type: genes whose expression correlates most with the named gene across public RNA-seq samples
Resource: http://amp.pharm.mssm.edu/archs4

Genes (299):
ABBA01000934.1, ABL1, ABL2, AC254952.1, ACACA, ACLY, ACP5, ACSL4, ADGRL2, AEN, AFF4, AMOTL1, ANKRD20A1, ANKRD50, ANXA5, AQP12A, AREL1, ARHGAP31, ARHGEF10L, ARHGEF11, ATP2B1, B4GALT5, BACH1, BASP1, BCAR1,
BFSP1, BPNT2, C5orf34, CAB39L, CAMK2N1, CAMSAP2, CAPRIN1, CCDC177, CCDC88A, CCL7, CCR5, CCRL2, CD276, CD300E, CD68, CDC42BPB, CDC50A, CDKN1A, CELF4, CEP170, CHD4, CHML, CHST7, CKAP4, CLEC5A,
CLIC4, CLTC, CSPG4, CSRNP3, CTSB, CTSL, CTSZ, CTXN2, CXCL3, CXCL8, CYFIP1, CYTH3, DAGLA, DAPK3, DCTN5, DESI2, DICER1, DNA2, DNAAF9, DOCK4, DOT1L, DPYSL3, DSE, DYNC1H1, ELAVL4,
EMILIN2, ETF1, EXT1, FAM20C, FAT1, FBXO11, FEM1B, FJX1, FKBP10, FLNA, FMN1, FNIP2, FRMD6, FSCN1, FSD1L, GABRB3, GALNT1, GLRA2, GM2A, GNA12, GNB1, GNS, GPAT4, GPC2, GPNMB,
GPR84, GSK3B, GXYLT1P6, HDLBP, HIC2, HSP90AB6P, HYOU1, ICAM1, IER3, IGF2BP3, IGF2R, IL1A, IL1B, INHBA, INPP5F, INSIG1, IPO7, IRAK2, ITGA5, ITGAV, ITGB1, ITGB5, ITSN1, JARID2, KCNJ5-AS1,
KCNK13, KCNK4, KCNMB4, KIAA0930, KIDINS220, KIF13A, KIRREL1, KMO, KPNB1, LAMC1, LAMP1, LHFPL2, LIMK1, MAFB, MAFG, MAP4K4, MAPK6, MCFD2, METRNL, MGAT5, MICALL1, MMP14, MMP19, MSANTD3, MSC,
MTND5P1, MYO5A, NAA30, NACC1, NCKAP1, NDST1, NECTIN2, NEO1, NIBAN2, NOMO1, NOTCH2, NOVA1, NPC1, NRBF2P4, NRIP3, NRP1, NRP2, NT5DC2, NUCKS1, OCRL, OCSTAMP, OLR1, OPA1, OSBPL8, OXSR1,
PAICSP3, PAK3, PALM2AKAP2, PANK3, PDCL3P6, PFKFB3, PFN2, PGD, PHF13, PI4K2A, PIGFP1, PLA2G7, PLAUR, PLEKHO2, PLPPR5, PLXNA1, PPIF, PPP1R8, PSAP, PTPRG, PTPRS, PXDN, RAB20, RAB7B, RAD23B,
RAI14, RASAL2, RASSF8, RBFOX2, RCC2, RLIM, ROBO1, RP11-11M20.2, RP11-203L2.3, RP11-329N22.2, RP11-470B22.1, RP11-566K19.8, RP11-831F12.3, RP11-849F2.10, RP11-95J11.1, RTN1, RTN4, RUFY3, RYBP, SACS, SCARB2, SDC2, SELENON, SEMA6B, SERPINB2,
SH2B3, SH3BP4, SH3PXD2B, SHISA6, SLAMF8, SLC15A3, SLC16A6, SLC20A1, SLC36A1, SLC39A7, SLC7A11, SMAD7, SMIM13, SMIM18, SNX12, SNX8, SNX9, SORCS3, SPHK1, SPRED1, SPRY4, SPSB1, SRC, SRXN1, SSR3,
STMN2, SYT13, TBC1D16, TCAF1, TDRD6, TEAD1, THBD, TIMP2, TLNRD1, TM4SF19, TM4SF19-DYNLT2B, TMEM158, TMEM51, TMEM95, TMPPE, TNFSF15, TNPO1, TNS3, TP53BP2, TPBGL, TPD52L2, TPM4, TRIM71, TRIO, TRIP12,
TSLIG3A, TTYH3, UBE2E1, UBFD1, UBQLN1, UBR4, USO1, USP12, VAT1, VPS37C, WDFY3, XKR4, YBX1, YES1, YKT6, YRDC, YWHAG, ZFTA, ZFYVE16, ZMYM4, ZNF398, ZNF507, ZNF607, ZSWIM4

Gene set: ZNF697 human tf ARCHS4 coexpression
